Regulon: PUCHI binding targets
Species: Arabidopsis thaliana
Database: Plant Cistrome DAP-seq (O'Malley et al. 2016)
Family: AP2EREBP
Product: Integrase-type DNA-binding superfamily protein
GEO sample: GSM1925122
Assay: DAP-seq on PCR-amplified, unmethylated leaf genomic DNA
Peaks: 2691
Target rule: peak summit from 1,000 bp upstream to 200 bp downstream of the gene start

Genes with a peak near their start (1014):
AT5G05450, AT1G68200, ENO1, AT1G02550, AT4G03460, AT1G80470, AT3G27340, AT3G02430, NHL3, LSP1, XXT4, AT2G11005, AT5G17070, AT3G62620, AT5G43245, AT5G10900, GGPS6, PRF5, LBD11, ATZW10, AT5G13340, AT5G49560, AT2G20360, AT3G09430, AT1G13380,
AT4G08580, ELF9, AT2G33550, AT1G79070, AT5G22070, AT2G37980, RBL1, TRX z, BHLH92, LOH1, AT5G05710, AT5G65615, AT3G50880, PHOT2, AT3G25715, AT2G21700, AT5G62200, AT2G17442, AT1G71730, AT4G35380, NET3A, GH9B1, KCS11, AT1G35461, SPHK1,
EMB2369, AT2G02061, AT2G02370, AT5G55855, AT1G71290, TIC21, AT3G10130, STE1, AT4G00305, CYP94D1, AT5G62930, AT5G20580, LHT7, AT5G22140, AT3G10030, AT5G48590, CPNIFS, AT5G02960, AT1G77420, AT5G49110, TCP11, TIM44-1, AT1G16290, AT3G32905, AT5G22620,
AT5G38980, CIPK18, ARFD1A, GTR2, AT5G23250, RIN1, AT3G25580, AT3G52520, PME3, AT5G13350, EMB2219, AT5G11310, AT3G49645, AT3G19500, CAK4, AT5G61630, AT1G80831, PEX13, AT4G15730, AT2G47960, VPS35C, AT5G64730, AT4G20290, AT1G71370, AT1G04445,
AT5G14850, AT2G04100, AT2G41225, CYP77B1, AT3G22070, DHNAT2, AT5G44540, GH3.1, AT5G26262, RPE, ABCB29, AT4G03950, AT5G65445, AT1G53780, AT5G28750, AT1G21500, GEK1, AT2G37310, ATVPS33, AT2G43140, AT2G02410, AT4G28010, AT4G26542, AT1G04590, GDU6,
AT1G23300, FBA4, EPS1, AT5G21020, PSB27, AT5G19025, PEP, AT4G31070, AT4G39930, AT4G39795, HVA22K, AT2G33847, TAPX, AT4G24840, AT1G02110, AT5G45210, TIM9, AT5G17670, AT5G61412, AT1G15230, AT1G14470, AT1G68580, AT4G25410, UBP17, AT1G33330,
AT1G19025, AT5G38197, AT1G07500, OTP85, Phox4, AT4G23520, AT2G48100, UBP7, AT1G74929, AT3G15200, AT1G53325, IMPL1, TEL2, AT3G27420, MC1, AT4G14920, AT5G64180, AT2G27570, BRCC36A, AT5G51770, AT1G02330, AT3G19630, AVA-P4, AT5G53850, AT4G01575,
DER2.1, SAMBA, AT3G19895, AT3G59980, SECE1, AT3G01860, AT5G61490, AT3G28330, MEF8, AT4G34265, AT2G02400, AT2G32600, AT4G39240, AT2G35920, FKBP15-2, AT5G62650, AT3G60980, AT3G19508, AT3G48600, AT3G11591, AT1G51370, AT3G50270, HKL3, AT4G03120, CYP96A5,
CKA1, AT5G16300, AT2G04230, AT5G08720, AT1G01810, AT1G11220, AT2G41760, AT1G20910, AT4G36750, HOS15, AT4G26310, CCP2, AT1G57650, FLA17, AT5G65570, AT5G49555, AT5G63620, TERT, AT3G55680, AT3G58450, DTX35, GLT1, AT5G55060, FOLT1, AT2G28460,
AT2G08986, PHB4, AT4G00893, NTRA, AT1G01870, AT5G15070, MAC5A, AT4G14820, AT4G13710, AT3G13160, AT4G02760, AMT1;3, Tic20-I, AT3G61010, TMN7, AT1G02370, AT3G51870, AT3G52105, PME2, PTR1, AT2G22530, MDAR6, GILP, AT3G59300, IQD27,
GPP1, AT2G01021, GCL2, AT2G40760, AT3G15710, ARR6, AT2G21290, AT2G28990, AT1G02620, AT2G41231, CXIP4, AT3G54630, PLAT1, AT4G05090, AT5G03345, FRS6, SPPL5, AT1G20310, AT5G01910, LFR, RBL10, FHY1, AT4G03100, AT2G15630, RIC7,
AT1G05080, AT3G62530, AT1G61920, AT1G34630, PP2-A15, RAD51C, AT2G36895, AT5G03660, AT1G03150, AT5G55210, MUR3, ICK3, AT3G01210, MAPKKK18, GG1, WEE1, AT1G13820, AT5G55505, AT3G44830, AT3G60380, SIR, ABCG12, AT1G36980, emb2737, AT2G46308,
AT3G08640, AT5G11225, AT2G01023, ATH9, AT3G25210, ORP1A, AAT, SYP21, AT5G65560, STN8, AT3G15111, AT5G39020, MBD4, UCC3, PLDP2, ZIP3, AT1G63980, AT3G51570, AT4G16215, MED22B, AT5G41980, ARI8, AT2G40450, AAE5, AT3G49820,
ZFP5, AT1G17130, ATRER1C1, AT3G26720, ATE1, AT3G52440, AT3G32896, AT3G05937, AT3G26147, AT5G20660, AT3G15260, MGT4, AT3G63400, GolS3, TRXF1, AT3G54366, AT3G09380, AT2G48090, AT5G14860, AT2G44060, CHX20, AT2G28600, AT1G15150, AT5G49138, GA3OX4,
AT4G15030, PLA-I{beta]2, AT3G21215, KIN1, AT5G67170, SPPL3, AT1G57610, AT1G04930, AT5G55580, CPD, SOS5, ZCF125, AT3G06320, AT1G32172, UDG4, AT4G23540, AT2G23390, COAD, AT1G78265, MAA3, LARP6c, AT4G11870, AT1G44780, PLL3, ERL1,
AT5G63690, AT3G18720, AT5G55508, SNRK2.1, AT4G01400, AT2G40765, AT1G51830, AT2G02570, ACI1, AT4G14100, AT1G20370, AT5G05370, AT1G18680, AT2G39300, AT1G55000, AT3G06778, AT1G70150, CDC48C, AT5G22340, RFC3, TOM40, TBL37, AT5G28090, CBSX4, AT2G14860,
AT2G24395, AT1G65950, DEAR3, AT2G35410, AT3G43583, SK20, AT1G71740, NPX1, AT3G09980, AT3G01360, EMB2421, BGLU46, AT1G06002, GlcNAc1pUT1, AT4G00905, AT1G14225, AT3G58140, AT3G18310, AT1G51550, COL3, AT5G18340, AT2G13440, SQE2, CYP71B9, AT4G03830,
AT2G36240, AT1G75000, AT5G01670, AT3G60200, XIA, AT5G44330, AT2G48080, AT1G76740, AT2G04235, IMS1, MEF19, AT3G48490, AT5G22150, AT1G42480, UMAMIT44, CAT5, GSL1, AT5G04885, PNC1, AT1G20100, AT1G30260, AT1G55880, RDUF2, ERF11, AT1G52320,
IAR4, WRKY7, AT2G20920, AT3G62710, ABCB12, AT4G00895, AT1G79075, AT1G19000, AT4G01328, ETFBETA, AT1G79870, AT3G07250, TT5, SDH2-2, AT3G45770, PLP3a, FRI, AT1G73110, AT5G17660, ABCB2, AT2G45315, PP2-B11, NAC060, AT4G39700, LBD4,
GAPCP-2, AT1G07310, AT1G65070, TIM, CFM2, PUM13, AT3G42660, PDE312, AT2G35900, PAP23, AT3G59068, CAX2, AT3G07910, AT3G47830, AT2G02970, BZIP25, AHG2, AT2G34740, AT1G12030, TAF15b, PHB3, NF-YB11, NAC032, AT1G29290, AT1G11930,
AT4G19970, MEE48, AT3G12345, AT2G39280, AT4G08691, AT5G66440, AT3G44140, AT1G02965, AT3G47341, SP1L4, AT3G02420, AT5G16375, AT4G19900, AT1G45160, AT1G72800, PRA1.E, AT1G04945, AKINBETA1, AT1G74780, AT3G06570, FTRA1, KEA2, AKR4C11, ABCG4, NFU2,
AT4G39404, AT5G05480, AT4G25386, AT1G12800, AT3G58795, HSF1, AT3G62528, TOC159, AT2G46900, KAT3, WOX14, AT1G72170, AT3G43432, AT3G54625, AT4G02655, AT3G20820, HSP1, AT5G24570, CPK30, NOF1, AT4G28005, AT5G40645, AT3G45880, CLPS3, AT1G48750,
AT5G25450, SUS2, AT1G32520, RSW10, TAFII21, AT5G25440, BBX13, AT2G25800, GCN2, LTI30, ERL2, UTR1, AT2G42670, AT2G31920, AT2G01480, AT2G24410, AT5G01170, LACS6, ATPUP13, AT2G44255, AT4G34290, AT3G50790, AT3G06545, MEE31, AT2G44130,
PYL13, AT4G28564, PTP1, AT3G54360, CIB22, AT1G29470, AT2G04790, GIF3, AT1G20110, AT3G23940, XT1, AT1G68570, AT5G48710, AT5G06280, AT2G31410, CKX7, COL5, ABCG8, AT3G05250, KUF1, AT5G56670, SNRK2.4, AT5G24460, AT5G60460, CKB1,
DGK7, AT1G02540, AT5G62080, AT3G28950, AT1G45165, AT4G19220, TOM22-I, PRP39, AT3G29300, AT4G04925, AT1G47380, AT3G58676, AT5G20890, AT1G63240, AT5G10130, BLOS1, AT4G29310, AT3G58110, AT4G10950, GIK, AT3G55780, TET12, MSH7, AT1G47900, AT5G03460,
AT1G02890, AT3G61560, DBE1, PSBP-2, KIN2, PDIL5-1, AT5G13610, MKP2, AT2G44660, AT2G38330, AT5G10910, AT3G27416, AT1G21770, EMB3143, AT1G30800, AT1G77680, DEP, AT1G73320, AT5G17560, AT1G19960, SDH2-1, AT5G65180, HA5, AT4G08867, AFH14,
ABO5, Fes1C, NRAMP1, AT1G44125, AT5G55220, CalS7, AT5G09560, AT1G71280, PGP1, AT3G10986, AT1G77480, AT1G02710, AT2G37320, AT3G60410, AT1G71850, AAE14, AT3G61825, emb1473, AT2G39670, RECQL2, AT3G52610, TH1, AT4G01040, AT3G41761, AT3G26700,
AT1G72270, AT3G48800, AT5G58980, AT2G30320, AT2G15440, ATERDJ3A, AT2G45620, ERF3, AT1G64450, AT3G58660, HEB1, CPK16, PGM, AT5G58610, AT5G14720, IQD5, AT2G04390, AT5G67020, RS2Z32, AT5G25800, SYNC1, AT5G11230, PP2-B10, MKK5, NF-YC7,
EXO84B, AT3G57010, REP, RALF23, AT4G11655, AT1G05380, AT2G01020, AT1G21327, OTP43, AT5G26840, AT2G33180, MAK10, AT3G25855, RABH1a, TLP2, AT3G48810, APG10, AT4G28180, PDS1, AT3G51010, SK21, AT1G34580, FRL2, AT3G55720, UBC37,
AT1G15240, OFP12, HS1, NRPD2A, PLS, AT2G23348, AT1G11940, AT1G74330, AT1G12500, AT1G20290, AT3G44400, ASN1, AT4G29250, IMD1, AT2G04090, GSK1, AT1G57613, AT4G17760, AT1G11630, AT4G01410, AGP15, AT2G27480, SEC15B, AT3G22980, AGT2,
MIF3, AT1G76840, E1 ALPHA, MIR447a, PUB9, AT3G15110, AT5G10710, CCR1, AT3G04650, AT1G17640, AT5G18210, AT4G02370, AT5G10340, WTF1, GCL1, AT1G33250, CCS, GPAT6, AT5G64170, AT3G27120, AT3G05570, AT5G67411, AT5G60700, HXK2, AT1G70420,
AT2G36950, UPL1, MIR777, AT4G34690, AT1G77122, AT3G10526, AT2G13422, AT3G25716, AT2G25570, ENODL7, AT5G13200, GLIP6, SKOR, AT5G04160, AT5G38370, ASA2, AT3G09550, sks5, ACX2, SKS1, EMB2730, PIRL2, AT1G02160, AT3G13740, UMAMIT43-psi,
AT3G20390, MYC3, RPT4A, FHIT, PFC1, AT3G55690, AT3G52765, MCM5, AT2G16365, AT3G50430, MBF1A, AT1G70650, AT5G58990, AT3G01520, ILP1, YLMG2, AT2G23321, AT3G58440, MRPL11, PP2-B1, AT3G18230, SPL2, AT3G08960, TMN1, AT5G16340,
SULA, B73, IMD3, AT1G29760, LEW3, AT4G13720, EDR2, MBF1C, AT5G11850, AT5G65120, NDL3, AT2G17850, AT1G23390, FAD5, NTMC2T5.1, AT2G46930, LRX3, AT5G47090, KRP6, NTT, AT2G46290, ELC, HA2, RLK902, PMSR1,
EIF4B1, AT1G48200, AT1G14345, AT5G03090, PSAH-1, AT5G10700, AT5G34869, AT1G56540, AT1G80060, AT5G38720, AT4G09649, AT1G02060, STT3A, AT1G55890, PPD6, AT1G19020, GAD2, AT1G80325, ROS3, AT1G56180, AT3G24510, SYN1, AT4G07950, AT5G11840, PAD3,
AT1G54930, PIN1, AT1G68500, AT2G18900, AT1G53330, AT3G27330, AT2G10608, TRM25, AT2G03110, AT1G72530, AGL75, AT1G65230, AT3G02740, NTRB, ENODL19, VAR3, AtCDC48C, ISPF, AT5G65400, AT1G27880, AT5G38730, AT5G38212, AT5G24000, AT5G64710, AT5G09210,
HMA5, DIS1, AT1G66820, AT1G44770, AT5G19050, AT5G67010, AT1G78910, AT5G44230, AT1G27590, AT5G14540, PDC3, AT5G62370, AT2G13960, 2-Cys Prx B, CINV1, E2F3, AT3G57570, AIRP2, TIL1, AT1G26100, AT5G64320, AT2G25760, AT4G21820, AT1G65080, TAR1,
SMT3, AT5G16860, SHW1, KRP2, AT5G14011, SRS2, AT1G27135, KDTA, AT3G01705, ROPGEF12, AT1G11640, AT2G32415, PAP9, AT5G19900, AT1G72160, ENODL18, AT2G16586, MED6, MRH2, AT4G15940, PEX5, AT2G22270, AT2G21690, PEX19-2, EC1.5,
TMM, AT2G16510, AT4G24100, AT2G47360, RAP2.9, SK13, AAP2, RAP2.6, AT1G65570, AT5G61620, AT5G19370, AT1G72790, AT3G15780, TOM2B, PYD4, NAC077, PP2-A1, AT-P4H-1, CSLB01, XPB1, AT2G34970, AT5G18180, PSAD-2, ENODL17, AT1G11540,
AT3G09410, AT5G41940, AT3G58760, ATPC2, HB-7, AT2G34530, AT2G31018, AT5G54870, AT3G07310, BSK1, AKN2, AT3G10680, AT2G36200, AT3G01850, NRT1.1, CYP709B2, AT1G14780, AT1G48210, NDL1, AT5G44760, AT1G47497, AT5G16235, AT3G53140, SPPL4, AT4G02820,
AT1G31240, AT3G47890, ALKBH2, AT3G51560, AT3G29180, NUDT7, AT3G52730, AT3G47020, GAMMA-TIP, AT5G10060, U2AF35B, AT4G00840, AT-HSFA5, AT2G44290
